HMDB Metabolites of Enzymes
Organism: Homo sapiens
Source: Harmonizome
Biomolecular interactions between metabolites and proteins, such as processing enzymes, curated from literature

CL(20:4(8Z,11Z,14Z,17Z)/18:2(9Z,12Z)/18:2(9Z,12Z)/18:2(9Z,12Z)): APOH, CRLS1, LCLAT1
4-Hydroxyestrone-2-S-glutathione: GSTT2
O-acetyl-ADP-ribose: SIRT1, SIRT2, SIRT3, SIRT4, SIRT6, SIRT7
Sorbitol-6-phosphate: GCK, HK2, HK3
7 alpha-Hydroxy-3-oxo-4-cholestenoate: CYP27A1, HSD3B7
  A bile acid that has formula C27H42O4. (Chemical Entities of Biological Interest Ontology, CHEBI_81016)
5-amino-1-(5-phospho-D-ribosyl)imidazole-4-carboxylate: PAICS
1a,11b-Dihydro-4,9-dimethylbenz[a]anthra[3,4-b]oxirene: EPHX1
  A phenanthrene that has formula C20H16O. (Chemical Entities of Biological Interest Ontology, CHEBI_82517)
3-beta-Hydroxy-4-beta-methyl-5-alpha-cholest-7-ene-4-alpha-carboxylate: FAXDC2, MSMO1, NSDHL
  A steroid acid anion that is the conjugate base of 3beta-hydroxy-4beta-methyl-5alpha-cholest-7-ene-4alpha-carboxylic acid, obtained via deprotonation of the carboxy group; major species at pH 7.3. (Chemical Entities of Biological Interest Ontology, CHEBI_58387)
gamma-Glutamyl-beta-cyanoalanine: GGT1, GGT5, GGT6, GGT7
  A dipeptide composed of 3-cyano-L-alanine and L-glutamine joined by a peptide linkage formed from the side-chain of glutamine. (Chemical Entities of Biological Interest Ontology, CHEBI_10565)
6-(alpha-D-Glucosaminyl)-1D-myo-inositol: GPLD1
  A D-glucosaminide consisting of 2-aminoglucosamine attached to 1D-myo-inositol at the 6-position via an alpha-linkage. (Chemical Entities of Biological Interest Ontology, CHEBI_44230)
1D-Myo-inositol 1,4,5,6-tetrakisphosphate: IPMK
  A myo-inositol tetrakisphosphate having the four phosphate groups at the 1-, 4-, 5- and 6-positions. (Chemical Entities of Biological Interest Ontology, CHEBI_16067)
8-oxo-dGDP: NUDT18, NUDT5
  A purine 2'-deoxyribonucleoside 5'-diphosphate having 8-oxoguanine as the nucleobase. (Chemical Entities of Biological Interest Ontology, CHEBI_63728)
all-trans-Decaprenyl diphosphate: PDSS1, PDSS2
  A decaprenyl diphosphate having (E)-stereochemistry exclusively in the double bonds. (Chemical Entities of Biological Interest Ontology, CHEBI_61011)
3 beta,7 alpha-Dihydroxy-5-cholestenoate: CYP7B1, HSD3B7
  A cholanoid that has formula C27H44O4. (Chemical Entities of Biological Interest Ontology, CHEBI_81015)
Hydrogen cyanide: MPST, TST
  A hydracid that has formula CHN. (Chemical Entities of Biological Interest Ontology, CHEBI_18407)
Beta-D-Fructose 2-phosphate: MTMR1, MTMR2, MTMR6, MTMR7, PHPT1
CL(22:6(4Z,7Z,10Z,13Z,16Z,19Z)/20:4(8Z,11Z,14Z,17Z)/18:3(6Z,9Z,12Z)/18:2(9Z,12Z)): APOH, CRLS1, LCLAT1
Linezolid: MAOA, MAOB
3-Oxo-OPC4-CoA: ACAA1
  An organic molecule that has formula C35H54N7O19P3S. (Chemical Entities of Biological Interest Ontology, CHEBI_80459)
N-acetyl-alpha-D-galactosamine 1-phosphate: GALK2, UAP1
  The alpha-anomer of N-acetyl-D-galactosamine 1-phosphate. (Chemical Entities of Biological Interest Ontology, CHEBI_44313)
Coproporphyrinogen III: CPOX, NAT14, UROD, UROS
  A coproporphyrinogen that has formula C36H44N4O8. (Chemical Entities of Biological Interest Ontology, CHEBI_15439)
Perillyl aldehyde: ALDH1A3, ALDH1B1, ALDH2, ALDH3A2, ALDH7A1, ALDH9A1
  An aldehyde that has formula C10H14O. (Chemical Entities of Biological Interest Ontology, CHEBI_15421)
6-Methylthiopurine 5'-monophosphate ribonucleotide: HPRT1, TPMT
  An organic molecule that has formula C11H15N4O7PS. (Chemical Entities of Biological Interest Ontology, CHEBI_80609)
Ivacaftor: CFTR, CYP3A4
Ethyl p-anisate: CYP2D6
CL(18:2(9Z,12Z)/18:2(9Z,12Z)/18:2(9Z,12Z)/18:3(9Z,12Z,15Z)): APOH, CRLS1, LCLAT1
CL(20:3(5Z,8Z,11Z)/20:3(8Z,11Z,14Z)/18:2(9Z,12Z)/18:2(9Z,12Z)): APOH, CRLS1, LCLAT1
PG(18:3(6Z,9Z,12Z)/18:2(9Z,12Z)): LPGAT1
1-(sn-Glycero-3-phospho)-1D-myo-inositol: GDE1, GDPD2
  A myo-inositol monophosphate derivative that is 1D-myo-inositol substituted at position 1 by an sn-glycero-3-phospho group. (Chemical Entities of Biological Interest Ontology, CHEBI_18321)
5-Aminoimidazole-4-carboxamide: ADSL, APRT, ATIC
  An aminoimidazole in which the amino group is at C-5 with a carboxamido group at C-4. (Chemical Entities of Biological Interest Ontology, CHEBI_2030)
